Organism: Homo sapiens
Source: miEAA, NPInter precursor

microRNAs (5):
hsa-mir-107, hsa-mir-196a-2, hsa-mir-6807, hsa-mir-6838, hsa-mir-98

microRNA set: SCAMP3
